# Pknox1 (Pbx/knotted 1 homeobox)

Organism: Mus musculus
Source: RegNetwork

Targets (11):
Actb Meis1 Mybbp1a Myh9 Pbx1 Pbx2 Pbx3 Rps3a1 Smad2 Smad3 Smad4
